abnormal synaptic transmission
Homo sapiens, Harmonizome dataset HPO Gene-Disease Associations

An anomaly in the communication from a neuron to a target across a synapse. This is a four step process, comprising (i) synthesis and storage of neurotransmitters; (ii) neurotransmitter release; (iii) activation of postsynaptic receptors by the neurotransmitter; and (iv) inactivation of the neurotransmitter. Thus, this term is defined as an anomaly of neurotransmitter metabolic process. (Human Phenotype Ontology, HP_0012535)

Link: http://compbio.charite.de/hpoweb/showterm?id=HP:0012535
Set type: phenotype
Association: gene-phenotype associations by mapping disease genes to disease phenotypes
Measurement: association by data aggregation

Genes (14):
CHAT, CHRNA1, CHRNB1, CHRND, CHRNE, COLQ, DOK7, GFPT1, KRT14, KRT5, MUSK, PLEC, RAPSN, SCN4A
